GO term: meiotic spindle midzone
Species: Candida parapsilosis CDC317
Database: Gene Ontology annotations
Description: The area in the center of the meiotic spindle where the spindle microtubules from opposite poles overlap.
Identifier: GO:1990385
Parent terms: is a spindle midzone; part of meiotic spindle
Aspect: cellular component
Evidence codes: IEA electronic annotation

Genes annotated directly (1):
- IPL1 (aurora kinase): located in, IEA
